Organism: Homo sapiens
Source: DGIdb

Targets (20):
- ADRA1A (adrenoceptor alpha 1A): TdgClinicalTrial
- ADRA2A (adrenoceptor alpha 2A): TdgClinicalTrial
- ADRA2B (adrenoceptor alpha 2B): TdgClinicalTrial
- ADRA2C (adrenoceptor alpha 2C): TdgClinicalTrial
- DRD1 (dopamine receptor D1): TdgClinicalTrial
- DRD2 (dopamine receptor D2): inhibitor; GuideToPharmacology, TEND, TdgClinicalTrial
- DRD3 (dopamine receptor D3): TdgClinicalTrial
- DRD4 (dopamine receptor D4): TdgClinicalTrial
- HRH1 (histamine receptor H1): inhibitor; GuideToPharmacology, TdgClinicalTrial
- HRH2 (histamine receptor H2): TdgClinicalTrial
- HTR1A (5-hydroxytryptamine receptor 1A): agonist; GuideToPharmacology, TdgClinicalTrial
- HTR1B (5-hydroxytryptamine receptor 1B): agonist; GuideToPharmacology, TdgClinicalTrial
- HTR1D (5-hydroxytryptamine receptor 1D): agonist; GuideToPharmacology
- HTR1E (5-hydroxytryptamine receptor 1E): agonist; GuideToPharmacology
- HTR2A (5-hydroxytryptamine receptor 2A): inhibitor; GuideToPharmacology, TdgClinicalTrial
- HTR2B (5-hydroxytryptamine receptor 2B): TdgClinicalTrial
- HTR2C (5-hydroxytryptamine receptor 2C): TdgClinicalTrial
- HTR5A (5-hydroxytryptamine receptor 5A): TdgClinicalTrial
- HTR6 (5-hydroxytryptamine receptor 6): TdgClinicalTrial
- HTR7 (5-hydroxytryptamine receptor 7): TdgClinicalTrial

Compound: ASENAPINE
